Phenotype: decreased saccharopine dehydrogenase activity
Species: Schizosaccharomyces pombe
Database: PomBase single-locus phenotype annotations
Description: A molecular function phenotype in which the observed rate of saccharopine dehydrogenase activity is decreased.
Identifier: FYPO:0002727
Synonyms: reduced saccharopine dehydrogenase activity
Parent terms: is a abnormal saccharopine dehydrogenase activity

Genes whose perturbation gives this phenotype (1):
- lys3 (saccharopine dehydrogenase Lys3): lys3-37 (amino_acid_mutation, Not assayed or wild type, Enzyme assay data) PMID:3142867
